monocarboxylic acid biosynthetic process
Homo sapiens, Harmonizome dataset GO Biological Process Annotations 2015

The chemical reactions and pathways resulting in the formation of monocarboxylic acids, any organic acid containing one carboxyl (-COOH) group. (Gene Ontology, GO_0072330)

Link: http://amigo.geneontology.org/amigo/term/GO:0072330
Set type: biological process

Genes (157):
ABCB11, ACACA, ACACB, ACADM, ACOT7, ACOT8, ACOX2, ACSF3, ACSL3, ACSM1, ACSM3, ACSS1, ACSS2, AGMO, AGXT, AKR1C4, AKR1D1, ALDH1A2, ALDH1A3, ALDH8A1, ALDH9A1, ALOX12, ALOX12B, ALOX15, ALOX15B,
ALOX5, ALOX5AP, ALOXE3, AMACR, AOPEP, BAAT, BBOX1, BCAN, BGN, BRCA1, CBR4, CD74, CH25H, CHST12, CHST14, CSPG4, CSPG5, CYP1A1, CYP27A1, CYP39A1, CYP46A1, CYP7A1, CYP7B1, CYP8B1, DCN,
DECR2, DEGS1, DHRS9, DSE, DSEL, EDN1, EDN2, ELOVL1, ELOVL2, ELOVL3, ELOVL4, ELOVL5, ELOVL6, ELOVL7, FA2H, FADS1, FADS2, FADS3, FADS6, FASN, FAXDC2, FCER1A, GAD1, GGT1, GGT5,
GGT6, GGT7, GGTLC1, GGTLC2, HACD1, HACD2, HACD3, HACD4, HOGA1, HSD17B12, HSD17B4, HSD17B8, HSD3B7, HTT, IDO1, LDHC, LIAS, LIPC, LIPT2, LPL, LTA4H, LTC4S, MCAT, MECR, MGLL,
MGST2, MIF, MLYCD, MSMO1, MYO5A, NCAN, NDUFAB1, OLAH, OXSM, PARK7, PECR, PER2, PEX2, PKLR, PLA2G1B, PLA2G4F, PLA2G5, PLP1, PNPLA8, PRG3, PRKAA1, PRKAA2, PRKAB1, PRKAB2, PRKAG1,
PRKAG2, PRKAG3, PRXL2B, PTGDS, PTGES, PTGES2, PTGES3, PTGIS, PTGS1, PTGS2, QKI, RDH10, RNPEP, RNPEPL1, SC5D, SCD, SCD5, SCP2, SDS, SHMT1, SLC1A3, SLC27A2, SLC27A5, SRR, STAR,
SYK, TECR, THNSL2, TMLHE, UST, VCAN, XBP1
